Organism: Gallus gallus
Source: Gene Ontology annotations
Aspect: biological process
Evidence codes: IEA electronic annotation; ISS sequence or structural similarity

Genes annotated directly (5):
- C20H20ORF24 (chromosome 20 open reading frame, human C20orf24): involved in, IEA
- NCLN (nicalin): involved in, IEA; ISS
- PM5 (pM5 protein): involved in, IEA
- TMCO1 (transmembrane and coiled-coil domains 1): involved in, IEA
- WDR83OS (WD repeat domain 83 opposite strand): involved in, ISS

GO term: multi-pass transmembrane protein insertion into ER membrane
A process of protein insertion of multi-pass membrane proteins into the endoplasmic reticulum (ER) membrane. Insertion of multi-pass membrane proteins is mediated by the multi-pass translocon complex and takes place following membrane insertion of the first few transmembrane segments of proteins by the SEC61 complex to promote insertion of subsequent transmembrane regions.
Identifier: GO:0160063
Parent terms: is a protein insertion into ER membrane
